GO term: regulation of chondrocyte differentiation
Species: Bos taurus
Database: Gene Ontology annotations
Description: Any process that modulates the frequency, rate or extent of chondrocyte differentiation.
Identifier: GO:0032330
Parent terms: is a regulation of cell differentiation; is a regulation of cartilage development
Regulates: regulates chondrocyte differentiation
Child terms with annotated genes: negative regulation of chondrocyte differentiation (9); positive regulation of chondrocyte differentiation (8); regulation of chondrocyte development (3)
Aspect: biological process
Evidence codes: IBA biological aspect of ancestor; IEA electronic annotation; ISS sequence or structural similarity

Genes annotated directly (3):
- PTHLH (parathyroid hormone like hormone): involved in, IBA
- SCIN (scinderin): involved in, ISS
- SIX2 (SIX homeobox 2): involved in, IEA

Further genes annotated to more specific terms (17):
- PKDCC (protein kinase domain containing, cytoplasmic)
- SMAD7 (SMAD family member 7)
- GDF6 (growth differentiation factor 6)
- ADAMTS12 (ADAM metallopeptidase with thrombospondin type 1 motif 12)
- RFLNA (refilin A)
- HOXA11 (homeobox A11)
- EFEMP1 (EGF containing fibulin extracellular matrix protein 1)
- GREM1 (gremlin 1, DAN family BMP antagonist)
- NKX3-2 (NK3 homeobox 2)
- SNAI2 (snail family transcriptional repressor 2)
- LOXL2 (lysyl oxidase like 2)
- RFLNB (refilin B)
- SOX9 (SRY-box transcription factor 9)
- SMAD3 (SMAD family member 3)
- GDF5 (growth differentiation factor 5)
- CHADL (chondroadherin like)
- CCN4 (cellular communication network factor 4)
